# dorsomedial hypothalamic nucleus

Organism: Mus musculus
Source: Alliance of Genome Resources curated wild-type expression
Aspect: anatomical structure

Genes expressed here (55):
- Adam11 (a disintegrin and metallopeptidase domain 11): (TS28, RNA in situ) PMID:12088751
- Ahi1 (Abelson helper integration site 1): (TS28, immunohistochemistry) PMID:18785627
- Amhr2 (anti-Mullerian hormone type 2 receptor): (TS28, immunohistochemistry) PMID:26753790
- Ankfn1 (ankyrin-repeat and fibronectin type III domain containing 1): (TS28, knock-in reporter); (TS28, RNA in situ)
- Cbln1 (cerebellin 1 precursor protein): (TS28, RNA in situ) PMID:16930405
- Cbln4 (cerebellin 4 precursor protein): (TS28, RNA in situ) PMID:16930405
- Cdh12 (cadherin 12): (TS27, RNA in situ) PMID:20723620
- Cdh22 (cadherin 22): (TS27, RNA in situ) PMID:20723620
- Cited1 (Cbp/p300-interacting transactivator with Glu/Asp-rich carboxy-terminal domain 1): (TS26, RNA in situ) PMID:17047318; (TS28, RNA in situ) PMID:17047318; 1 more
- Cnr1 (cannabinoid receptor 1): (TS28, immunohistochemistry) PMID:28463228
- Cygb (cytoglobin): (TS28, RNA in situ) PMID:16899760
- Dmrtb1 (DMRT-like family B with proline-rich C-terminal, 1): (TS28, RNA in situ) PMID:41630050; (TS26, RNA in situ) PMID:41630050
- Efna5 (ephrin A5): (TS28, RNA in situ) PMID:10781950
- Elmo1 (engulfment and cell motility 1): (TS28, RNA in situ) PMID:31521773
- Elmo2 (engulfment and cell motility 2): (TS28, RNA in situ) PMID:31521773
- Epha5 (Eph receptor A5): (TS28, knock-in reporter) PMID:19326470
- Fgf15 (fibroblast growth factor 15): (TS28, RNA in situ) PMID:33883213
- Flt3 (FMS-like tyrosine kinase 3): (TS28, RNA in situ) PMID:7917833
- Fos (Fos proto-oncogene, AP-1 transcription factor subunit): (TS26, immunohistochemistry) PMID:33504846; (TS27, immunohistochemistry) PMID:33504846
- Gal (galanin and GMAP prepropeptide): (TS27, immunohistochemistry) PMID:10880989
- Ghrh (growth hormone releasing hormone): (TS28, RNA in situ) PMID:8543156
- Gpr50 (G-protein-coupled receptor 50): (TS28, RNA in situ) PMID:20436479; (TS28, immunohistochemistry) PMID:22860215
- Herc2 (HECT and RLD domain containing E3 ubiquitin protein ligase 2): (TS28, knock-in reporter) PMID:27528230
- Hip1r (huntingtin interacting protein 1 related): (TS28, RNA in situ) PMID:24712472
- Kcnip1 (Kv channel-interacting protein 1): (TS28, RNA in situ) PMID:16112838
- Kcnip2 (Kv channel-interacting protein 2): (TS28, RNA in situ) PMID:16112838
- Kcnip3 (Kv channel interacting protein 3, calsenilin): (TS28, RNA in situ) PMID:16112838
- Kcnip4 (Kv channel interacting protein 4): (TS28, RNA in situ) PMID:16112838
- Kirrel3 (kirre like nephrin family adhesion molecule 3): (TS25, RNA in situ) PMID:15908127; (TS28, RNA in situ) PMID:15908127
- Lhx8 (LIM homeobox protein 8): (TS28, RNA in situ) PMID:20436479
- Lingo1 (leucine rich repeat and Ig domain containing 1): (TS24, immunohistochemistry) PMID:18186492; (TS27, immunohistochemistry) PMID:18186492; 1 more
- Lsamp (limbic system-associated membrane protein): (TS28, RNA in situ) PMID:24633737; (TS28, knock-in reporter) PMID:24633737
- Manf (mesencephalic astrocyte-derived neurotrophic factor): (TS28, RNA in situ) PMID:18718866
- Med1 (mediator complex subunit 1): (TS28, RNA in situ) PMID:12270043
- Mirlet7d (microRNA let7d): (TS24, RNA in situ) PMID:31653921; (TS27, RNA in situ) PMID:31653921
- Ndn (necdin, MAGE family member): (TS27, immunohistochemistry) PMID:24039599
- Nkx1-2 (NK1 homeobox 2): (TS28, RNA in situ) PMID:10681422
- Npvf (neuropeptide VF precursor): (TS28, RNA in situ) PMID:21267068
- Npy (neuropeptide Y): (TS27, immunohistochemistry) PMID:10880989
- Nxph4 (neurexophilin 4): (TS28, knock-in reporter) PMID:25071457
- Plagl1 (pleiomorphic adenoma gene-like 1): (TS28, RNA in situ) PMID:11578877; (TS27, RNA in situ) PMID:11578877
- Prdm12 (PR domain containing 12): (TS28, RNA in situ) PMID:19050759
- Prkar1a (protein kinase, cAMP dependent regulatory, type I, alpha): (TS28, RNA in situ) PMID:2619996
- Prkar1b (protein kinase, cAMP dependent regulatory, type I beta): (TS28, RNA in situ) PMID:2619996
- Prox1 (prospero homeobox 1): (TS28, RNA in situ) PMID:17117441; (TS28, immunohistochemistry) PMID:17117441
- Rtn4 (reticulon 4): (TS28, immunohistochemistry) PMID:22860215
- Scg5 (secretogranin V): (TS28, RNA in situ) PMID:7824189
- Slc17a5 (solute carrier family 17 (anion/sugar transporter), member 5): (TS28, immunohistochemistry) PMID:16023578
- Slc17a6 (solute carrier family 17 (sodium-dependent inorganic phosphate cotransporter), member 6): (TS28, knock-in reporter) PMID:28463228
- Sorcs3 (sortilin-related VPS10 domain containing receptor 3): (TS28, RNA in situ) PMID:24715575
- Tbx3 (T-box 3): (TS28, RT-PCR) PMID:32694784
- Th (tyrosine hydroxylase): (TS27, immunohistochemistry) PMID:11312297
- Tub (TUB bipartite transcription factor): (TS28, RNA in situ) PMID:9700199
- Usp8 (ubiquitin specific peptidase 8): (TS28, immunohistochemistry) PMID:20633544
- Wfs1 (wolframin ER transmembrane glycoprotein): (TS28, RNA in situ) PMID:24694561; (TS27, RNA in situ) PMID:24694561

Identifier: EMAPA:35297
Parent terms: is a hypothalamic nucleus; part of hypothalamus medial zone
